cellular response to acidic pH
Caenorhabditis elegans, Gene Ontology annotations

Any process that results in a change in state or activity of a cell (in terms of movement, secretion, enzyme production, gene expression, etc.) as a result of a pH stimulus with pH < 7. pH is a measure of the acidity or basicity of an aqueous solution.

Identifier: GO:0071468
Parent terms: is a response to acidic pH; is a cellular response to pH
Aspect: biological process
Evidence codes: IMP mutant phenotype

Genes annotated directly (1):
- gcy-9 (Receptor-type guanylate cyclase gcy-9): involved in, IMP (occurs in BAG) PMID:24240097
